EIF2D (Homo sapiens): relations recorded in curated interaction databases

EIF2D interacts with ACHE (HPRD) [PMID 7085778]; AICDA (BioGRID) [PMID 23277564]; ATG16L1 (BioGRID) [PMID 30196744]; BICD2 (BioGRID) [PMID 28718761]; C11orf87 (BioGRID) [PMID 33961781]; CALU (BioGRID) [PMID 26344197]; CCNF (BioGRID) [PMID 33729478]; CDC5L (IntAct/BioGRID) [PMID 20467437]; CFTR (IntAct) [PMID 36012204]; CKAP5 (BioGRID) [PMID 26344197]; CSNK2A1 (BioGRID) [PMID 35271311]; CUL3 (IntAct/BioGRID) [PMID 21145461]; DENR (BioGRID) [PMID 26344197]; DHX15 (BioGRID) [PMID 22939629]; DNAJC18 (BioGRID) [PMID 35271311]; DUSP12 (BioGRID) [PMID 27432908]; EIF1 (BioGRID) [PMID 22939629, 26344197]; EIF1B (BioGRID) [PMID 22939629, 26344197]; EIF3G (BioGRID) [PMID 35271311]; ELAC2 (BioGRID) [PMID 26344197]; GCN1 (BioGRID) [PMID 26344197]; GMPPB (BioGRID) [PMID 26186194, 33961781]; HARS1 (BioGRID) [PMID 22939629, 26344197]; HEXB (HPRD) [PMID 7299841]; HNRNPR (BioGRID) [PMID 26344197].
EIF2D interacts with HSPA8 (IntAct/BioGRID) [PMID 30021884]; KIN (BioGRID) [PMID 26344197]; LARP4 (BioGRID) [PMID 35831314]; MANF (BioGRID) [PMID 35831314]; MCTS1 (BioGRID) [PMID 35831314]; MKI67 (IntAct/BioGRID) [PMID 26949251]; MYC (BioGRID) [PMID 29467282]; NAA38 (BioGRID) [PMID 26344197]; NIF3L1 (BioGRID) [PMID 35831314]; PCBP1 (BioGRID) [PMID 27684187]; PRPS2 (BioGRID) [PMID 33961781]; PSMC3 (IntAct/BioGRID) [PMID 26186194, 28514442, 33961781]; PSPC1 (BioGRID) [PMID 35271311]; RACK1 (BioGRID) [PMID 35271311]; RAD51 (IntAct/BioGRID) [PMID 17353931]; RCC2 (BioGRID) [PMID 26344197]; RECQL5 (BioGRID) [PMID 26344197]; RPS11 (BioGRID) [PMID 35271311]; RPS12 (BioGRID) [PMID 35831314]; RPS16 (BioGRID) [PMID 35271311]; RPS2 (BioGRID) [PMID 35831314]; RPS28 (BioGRID) [PMID 35831314]; SLC22A4 (BioGRID) [PMID 33961781]; TNIP2 (BioGRID) [PMID 27609421]; TRIM67 (BioGRID) [PMID 36215168].
EIF2D interacts with WDR5 (BioGRID) [PMID 26344197]; ZNHIT2 (BioGRID) [PMID 26344197]; ZRANB1 (BioGRID) [PMID 35944360].